Organism: Homo sapiens
Source: GTRD 20.06 (part 2 of 18)
Method: at least one ChIP-seq meta-cluster of the factor in the promoter, -1000 to +100 bp from the transcription start site

Bound genes, continued:
ZNF835, AC010333.1, ENSG00000232542, PRTG, ENSG00000236099, AC009065.1, ENSG00000278963, NEK2, ENSG00000226967, STARD3NL, ENSG00000243300, GSX1, RPS29P20, MIR487B, ENSG00000261299, MIR4766, RNU6-127P, C22orf46P, LOC105373411, ATP5POP1, UNC5B-AS1, RNU7-3P, AC145625.1, BTF3, ENSG00000254181,
ENSG00000278958, GSTO3P, DAB1, CS, GACAT3, NCOA5LP, RN7SL480P, ENSG00000242176, ENSG00000278039, AC016876.3, USP7, PEG10, TMEM30A-DT, CBX1, AC108673.2, QTRT1, ENSG00000248807, POLD1, LEPROT, GLIPR1L1, RNA5SP392, LINC01116, STX18-IT1, VPS13B-DT, ENSG00000255105,
ENSG00000211678, NDUFAF6, SRARP, ABHD11, AC211476.2, IRGM, KNSTRN, SNORA7A, ENSG00000228098, HOXB2, RENBP, AC105935.1, GPRIN3, ENSG00000237236, XKR5, CYB561D2, CAPN14, IFNA1, AC000123.1, FAM135A-AS1, ENSG00000267334, PSMB5, THTPA, LPL, MKNK2,
MYH13, MIR1293, ENSG00000276214, ENSG00000279407, RNA5SP93, ENSG00000205424, ENSG00000249686, AC010487.1, HAS3, CMBL, ANKRD24, ENSG00000258989, AC138393.3, AC005332.4, ENSG00000232617, ENSG00000260109, EMC4, U62631.1, ENSG00000234219, AC110792.2, PNPLA1, AL445237.1, ENSG00000258511, AJ003147.1, ENSG00000204872,
ARMC2, CUTA, LINC02613, DNPEP-AS1, ZNF569, AC102953.2, NUP54, ENSG00000281325, LINC01762, NSMCE3, ENSG00000249735, PPM1B, ENSG00000257327, MIR640, GUCY2GP, ENSG00000253755, ENSG00000213976, CDCA8, TRBV18, ENSG00000259239, AL356289.1, ATG4A, LRIT3, RNU6-871P, ENSG00000233703,
NDUFB8, ENSG00000271586, ARF3, DDX59, CST3, AP005271.1, LRRC56, ENSG00000257465, TNFSF14, ENSG00000273007, LOC105373346, TMPRSS9, LHFPL1, RNU6-118P, LOC100286946, TEDC2-AS1, RNA5SP501, ENSG00000248693, MTCH1, LOC124902826, ENSG00000242816, GPATCH2L, MIA3, ACE, H2BC15,
ECM1P2, MIR6079, ENSG00000243479, OCIAD2, ENSG00000257137, OAS2, LINC01972, SLIRP-OT1, LITATS1, AC138207.4, RPL31P55, ENSG00000258304, LINC01354, RNA5SP48, ENSG00000232702, COQ7, NDUFC2, AF213884.3, MAMDC2, PCSK1, ENSG00000279869, ARHGAP44-AS1, MDH1, C10orf95, LINC02855,
ENSG00000257488, SYT9-AS1, LOC124900886, ENSG00000259863, OSM, AC016598.1, LINC02800, RPL19P7, LHX3, ENSG00000254255, AC243773.2, RNU6-616P, AC092802.3, TMEM139, HTRA4, ACTA2-AS1, ENSG00000276530, RPL31P43, LINC02720, AC022726.1, CLEC4C, DNAI7, CAV3, RNU6-951P, ELOVL2,
RNA5SP339, OR9M1P, SFPQ, ENSG00000265415, RNU6-311P, CD47, MIR1-1, LOC105371279, LOC105375297, LOC105373953, RPL21P8, LINC01987, TXNL1, ENSG00000265126, SEC63, RN7SKP6, ENSG00000238153, ENSG00000233673, PRDM15, IKZF3, IQCH, MTCYBP40, MYADML2, TRAV12-3, AGGF1P4,
RN7SL444P, H2BP1, AVPI1, KRTAP23-1, AC010387.1, LOC102723831, ITGB8, BEND5, AC090115.1, AP001085.1, ENSG00000224611, OR5V1, FAM227B, RNA5SP280, ENSG00000269038, MAIP1, AC124254.2, USP45, CCDC185, ENSG00000250129, ENSG00000267456, AC108863.2, ENSG00000254553, SNORD30, STAB1,
DYNLRB1, OR5M10, HOXA10, SOWAHCP5, AL671710.1, ENSG00000257287, NTAN1P2, ENSG00000233073, AC005089.1, CFAP119, NDC80, RN7SKP206, LOC729732, TRIM50, AC040977.1, ENSG00000271340, TMEM144, WDR55, C1QTNF8, IGHV1-14, AL450992.1, ENSG00000225336, MAMSTR, SPTLC2, SEMA3D,
AC012557.1, PCDHGA11, AL354733.2, MIR342, NAGLU, SULT4A1, DHRS4-AS1, LNCOG, ENSG00000279276, ENSG00000279235, MIR4710, RN7SL868P, ZNF648, SPATA13, ENSG00000231564, RNU6-811P, RBBP8P2, AC009148.1, AC092070.3, AC073539.3, LINC01016, AC021818.1, LINC01593, CNKSR3, STAMBPL1,
MGRN1, ENSG00000215477, LOC124900438, MTPAP, RUSC2, EFL1, CAPN2, ITFG1, LOLI1, C9orf50, ZCCHC2, SGTB, ENSG00000279621, GALNT7, RN7SL474P, IQSEC3-AS3, MMP25, RNU6-885P, ENSG00000242791, ENSG00000233672, ZNF304, NRXN1, NUS1, SLC5A6, ENSG00000267990,
AC051619.6, TWSG1-DT, RNU1-47P, RNPEPL1, TRIM49D1, ENSG00000241318, LOC124902338, RNA5SP478, OR1F2P, RPL6P28, DCLK3, LINC01807, ENSG00000224307, ENSG00000254616, AC008877.1, HLA-F, MTARC2, LINC00964, LIAS, MMP3, MTND4LP12, ENSG00000224188, MAP2K3, TMEM258, SEC14L1P1,
SACM1L, AC091588.2, STK11, ZNF320, ENSG00000231996, BSN, LOC124900297, CATIP-AS2, MTND6P12, LOC100128674, AL590490.1, MRPS17, LOC389602, ENSG00000214869, DNAAF11, LOC124903587, ENSG00000258718, CFAP90, RNA5SP19, NUDT15, ELP3, OR51A9P, AC008264.2, NT5E, FOLR1,
ENSG00000273373, ENSG00000242180, AC131971.1, ENSG00000218073, ENSG00000253186, BHLHE40-AS1, ZC3H12A, TRDN, SZT2, COL18A1, MIR558, KRT74, GNG3, ENSG00000279464, PEBP4, RNASE2, ZNF678, ENSG00000233818, BICRA, WTAPP1, ARHGEF2-AS2, ENSG00000214200, AL135905.1, ENSG00000270419, AC114730.1,
CSTA, ENSG00000229742, RNU6-428P, SRRM2-AS1, ENSG00000223452, NINJ1, MRPS31P1, RNU6-894P, KAT2A, AP001619.2, POLR2L, EIF3KP2, ENSG00000270248, RNU1-123P, LRRC71, ENSG00000277752, GIMAP6, AC008894.1, SPDL1, ARF1, ENSG00000266858, GABRG3-AS1, BAP1, HELLS, TSLIG1,
ATP13A5, RPL7P5, ENSG00000275823, LOC100128093, PAK5, ENSG00000250522, AL158835.2, MBNL2, MAFTRR, VIRMA, LOC101927896, LOC642474, ENSG00000232407, AC009852.1, UBA6, LOC105378482, RNU1-6P, LOC124902439, MIR331, ENSG00000224318, C22orf42, CARD10, MAB21L3, ENSG00000263648, LOC100419932,
SEC23B, ENSG00000187653, MYG1-AS1, AL162258.2, RPL13AP14, ENSG00000175841, ENSG00000279471, STUB1-DT, GSDMB, PGM2, ENSG00000226595, DBT, PLTP, ENSG00000270192, UBE2V1P4, SLC45A3, SIGLEC6, TRIM51CP, ENSG00000266416, MTCO3P22, DCTN1, FKBP1A, AP000525.1, AC023194.3, BHLHE22-AS1,
RPL21P78, ZNF470, ZKSCAN1, ENSG00000268173, GNAO1-DT, ENSG00000280234, SEPTIN14, ENSG00000237728, DOCK7, NAE1, ENSG00000232622, ENSG00000258457, PPIAP38, RN7SL160P, ENSG00000279243, RNU6-401P, EGR2, AC091133.3, ONECUT3, ENSG00000224208, MIR520A, OR5BA1P, MIR4779, STX8, TMF1,
ENSG00000227175, KAT6A, RN7SKP223, TSC22D3, SEC31B, LOC124902568, ZNF747-DT, GAR1-DT, WNT5A, LOC100130177, LOC101927993, MIR4735, ST6GALNAC3, ENSG00000273234, ENSG00000244653, DBH-AS1, RNA5SP225, CXorf38, CLEC1B, COL1A1, AC079600.3, ENSG00000259217, GM2A, AC091946.1, PIK3C3,
ENSG00000213391, MAX, ARFRP1, ANKH, RPL34P21, ENSG00000221711, ENTPD3, RNA5SP94, ENSG00000236080, FBLN2, ISLR2, KASH5, PPP1R1AP1, LOC105373496, ENSG00000226859, ENSG00000279339, TRRAP, AJUBA, AL049796.1, ECEL1, ENSG00000250494, ENSG00000225165, RCC2P5, C9orf40, ENSG00000230313,
CCDC83, ENSG00000235319, AC015922.3, ZNRD2, ENSG00000274269, SNORD113-1, VCPIP1, LINC02126, MIR3149, LOC101928401, AC073912.1, CERS6-AS1, UBE2C, FAM241B, PLPP7, CLEC6A, WHSC1L2P, ANKRD13D, ZNF830, MIR7976, SEC14L5, RPL7AP9, LRP2, ENSG00000259021, LSMEM2,
ENSG00000224539, C4orf54, LHX5, CAPG, TFCP2L1, LINC02579, COL19A1, U73169.1, ENSG00000223869, LRRC75B, ENSG00000258288, ANKEF1, KIF15, AC108037.1, CARD8-AS1, ENSG00000282527, LINC01612, DIRC3, ENSG00000248118, SNORA64, ENSG00000258924, TM2D1, NAV3, RN7SL776P, CHID1,
HOPX, ENSG00000231529, ZNF296, OR13C6P, MRGBP, NRDC, FMNL1, ENSG00000180389, AC100797.1, ALG1L9P, DEPDC1-AS2, AC087354.1, KRAS, ZNF184, DAB2, AXIN1, NDUFB7, PAPOLG, ENSG00000260395, ENSG00000240477, NGFR, SNORA61, AC020658.3, PROB1, DPP3P2,
ATP13A1, ENSG00000235655, NAA50P2, MAP7D1, CMC1, MIR6761, RN7SL457P, KCNJ10, ENSG00000260887, ZSCAN30, ARHGEF10L, ENSG00000214141, HPS4, NDUFS7, REPIN1-AS1, FGF21, RNA5SP260, VPS37A, ENSG00000265401, DYDC1, ZNF90, LOC100507250, RPS8P7, ENSG00000259288, OR7E1P,
ADAM7, ENSG00000279926, RN7SL600P, LINC01293, SLC4A10, MIR5692C2, ENSG00000260815, LBX1, RN7SL271P, VAMP8, ENSG00000218902, RPL6P22, NAA60, AL158817.1, YY1AP1, PDCD4, WHR1, TPTE2-AS1, INTS6P1, CLEC1A, EIF5B, ENSG00000258793, LINC01988, CASC9, COX6CP15,
ENSG00000249056, LINC02620, NECTIN4, RPL17P48, RNU6-1233P, RDH12, SORL1-AS1, ENSG00000275130, PLBD1-AS2, AC092111.2, HDIP1, ENSG00000220291, DSTNP2, LOC100996660, CDH23-AS1, RPH3AL, CIAO2B, ZNF335, DMTF1-AS1, ENSG00000253845, AC093732.2, MIRLET7G, RNU6-115P, CLSTN2, MIRLET7F1,
LINC01275, ZCCHC17, LOXL3, STK17A, AL138963.4, ARL13B, DMBT1L1, RASSF9, ENSG00000228941, CDS2, SERP1, FAM78A, ENSG00000185087, FBXO16, LOC101927657, HAPSTR2, BHMT2, FSTL5, LYPLAL1, SCARNA7, FBH1, AC024060.1, RNU6-748P, AL034428.1, RHOBTB1,
RPL21P89, ENSG00000268505, STAB2, HOXA10-HOXA9, ENSG00000227247, KBTBD4, TAS2R20, ENSG00000250921, ENSG00000230273, IGHV5-78, RNU1-38P, ECI2, KCNG2, WAS, KRT10, ENSG00000264914, ACOT11, GK2, KRT32, FAM193A, SERGEF, RNU6-1247P, AP000757.2, ABCC2, ANGPT1,
LOC100507336, SHISA3, H4C6, COQ5, AC113137.1, TSHZ1, ENSG00000230964, AC016394.2, TCAF2, FBXW10B, LOC124903417, RNU6-497P, LOC105376350, ENSG00000225770, ENSG00000232057, ENSG00000279635, AL157904.1, ENSG00000214657, ACTR2, AC006041.1, MRPL18, MAP3K5, LINC00239, C11orf96, PLSCR3,
KCNE5, ENSG00000250672, SLC2A1, AC008662.2, AC010519.1, EMX2OS, RNU6-1081P, ENSG00000227291, CCDC66, COMMD6P1, ENSG00000258411, RNU6-505P, IRF2, PDE7B, AC091271.1, KCTD6, ABHD12B, LOC105373418, MIR6500, SNORA79, AC011518.1, AC027373.1, KRT18P38, TRIB3, TOMM20L,
NAT2, AC092756.1, ENSG00000235677, AP000593.3, MMP15, LINC02101, CCT6P2, AP005436.1, PFDN5, ENSG00000255369, ENSG00000226363, TFPI2, NDUFA10, SNORA71A, RNU6-807P, KLF2-DT, RFK, ENSG00000196242, C8orf89, SLC35B4, VSTM2B, STK32B, ENSG00000277748, HCCS-DT, CCDC137P1,
ALKAL2, ENSG00000279711, OPCML, NPPB, MIR1289-1, C11orf40, RPL23A, ENSG00000267002, FAUP4, ENSG00000215179, VN1R40P, CFAP36, AL450990.1, ENSG00000239792, ITPK1, RNU6-604P, FAXC, ENSG00000201882, RPS24, AC093752.3, AC008627.1, SLC26A2, AL355497.2, AASS, MIR122HG,
PDE4D-AS1, ENSG00000279520, MEA1, ENSG00000272476, ENSG00000253808, FSTL3, AL645608.4, ENSG00000232885, AC011933.2, ENSG00000205464, AC099811.4, CAMLG, ENSG00000226196, ENSG00000257408, TSPAN32, AP000426.1, ENSG00000218187, YAP1-DT, AL365203.2, DEFA11P, AC006064.1, ENSG00000275787, MLNR, SNORD64, MRC2,
RNA5SP323, PIK3C2B, GOLGA6L22, ZNF793, AC136475.5, TSPAN7, ZIC1, VMP1, ENSG00000271918, SNORD114-5, AC005529.1, PKD1, NUP62CL, RN7SL51P, MALRD1, TRBV27, ENSG00000254687, ENSG00000270782, RNU4-38P, FAM149B1P1, COPG2, LOC100422687, RPL31P38, ENSG00000257135, MRPL40,
RNU105C, ABCB6, CALN1, GPR137, SPINT1, AL359915.1, KRTCAP3, ENSG00000259602, FGD2, ENSG00000230910, COL6A4P1, CDC42EP1, TMEM174, AC023983.1, SLC5A3, ITGA8, CYP2C23P, ENSG00000197536, RNU6-699P, AL138808.1, AKAP14, NRCAM, SNORD24, IGLV2-11, ARID4A,
RPS10P15, NMNAT3, ENSG00000258944, PAK3, DST, ENSG00000279143, ENSG00000270449, RNU6-1121P, AC246785.3, PDSS1, AC022296.4, LOC124900188, HSPA9, AC021613.1, PKD1P3, CELA3A, ATP6V1H, AC027290.1, SAMD9L, TOMM22P6, PITPNM2, EGFR-AS1, DR1, FZD4, ACR,
ZNF667-AS1, AC099554.1, ENSG00000232728, TRBV15, GASK1B, RSPO4, IL10RB, RDH13, MIR3147, UBQLN2, ENSG00000234821, FCRL4, LRRC8E, AC091132.2, FNDC7, MIR3613, ENSG00000234862, ENSG00000257407, MRPS26, RALYL, AL139035.1, RRBP1, CAMK2N1, RPL7AP42, AL132855.1,
RN7SL3, AC055811.1, ENSG00000228430, AC007881.3, NGDN, ENSG00000227509, AC113143.1, LOC105375971, MST1, AC140725.1, RN7SKP13, RNU1-115P, WDR7, ENSG00000279743, MARCHF8, TRAFD1, ENSG00000227766, TRBVA, ZNF781, ZNF66, MRPS23, RPL7AP35, OR13C5, ENSG00000228082, TEX52,
ENSG00000227055, ENSG00000259826, FGF7, CYP4F36P, AC010733.2, ENSG00000216378, ADAM22, PRC1-AS1, ENSG00000250971, RASAL3, ENSG00000236292, CCDC140, RPL9P16, PSMB6, AC010336.3, ENSG00000265982, AC067945.2, RPL18AP14, LOC124906140, MYADML, CDR2-DT, RNU6-1329P, RPS15P2, AC097381.3, AC005486.1,
MIR762HG, YJU2, ENSG00000279879, ENSG00000270850, ENSG00000268620, AC020905.1, ENSG00000249981, RDH5, AC009041.3, ENSG00000233643, DYRK3, ENSG00000282827, ENSG00000253225, FERP1, ITGA2, TMPRSS11B, GACAT1, ENSG00000235008, ENSG00000275939, RNU6ATAC28P, GCNA, SDK2, DYRK1B, OR2L8, SIAH1,
FXNP2, AVEN, ENSG00000237336, AL137779.1, ENSG00000235617, PRKAR1AP1, ENSG00000224001, RNA5SP535, ENSG00000276179, FNDC11, CEP128, ENSG00000214204, CDH23, PTPRG-AS1, AC024575.1, CFAP53P1, AAMDC, ENSG00000267319, AC105275.2, MIR1229, MCF2, AC097480.1, RTBDN, AL049775.3, HAPSTR1,
TRIM62, AL031283.3, ENSG00000231988, AP005131.7, H2BC20P, AL021707.3, AL158163.2, PLEKHA4, XRCC6P4, LINC00458, MTND4LP30, TRDMT1, SLC12A2, PCDHB10, ZNF236-DT, AL158847.1, SLC39A11, STEAP3-AS1, OR7E100P, NOL4L, PRSS51, ENSG00000259356, MAP2K7, ENSG00000230525, CFAP418,
CNNM2, LINC02142, NTRK1, RNU6-926P, TEX13D, LILRB2, ENSG00000254388, MIR454, PGPEP1, LINC01273, GJD2-DT, ENSG00000244358, ENSG00000251195, ENSG00000261239, ENSG00000271611, PID1, MIR4423, LIN37, ANXA8L1, RNU6-704P, RSRC2, ALCAM, ENSG00000249410, RNU6-240P, HNRNPL,
ENSG00000231032, LINC02310, AC087501.1, H3-4, AL137230.1, LOC105369558, LINC02205, ENSG00000275017, KIAA2012, TENT5C, LYRM9, AC116667.1, AC093627.7, ENSG00000274500, GOLGA4, OGFOD3, RN7SL350P, CPT1B, GAS2L1P2, PRSS8, MAPRE3-AS1, ENSG00000271758, WDR31, RXFP4, AC090912.3,
AC021713.1, MRPS21, VAC14, HAR1B, AL163973.3, BNC2-AS1, ENSG00000205266, PTK2B, AC010205.1, DOHH, FIGNL1, ENSG00000262703, ENSG00000267324, MIR1273C, ENSG00000231937, ENSG00000278498, TICAM1, STIL, CLASP2, ENSG00000279084, PLAC9, SCGB1D1, RIC3-DT, AL162742.1, OR6F1,
ENSG00000253439, RIBC1, DLGAP1-AS4, TBP, LINC00163, ENSG00000262140, AL136537.1, APOE, PYROXD1, AC008735.2, AP006545.2, PTGIS, RNU6ATAC21P, RNU2-42P, MST1L, BCKDHB, MED27, RNASEH1P2, ENSG00000258647, ENSG00000256917, NACA2, ENSG00000259475, ENSG00000248245, PSME2P1, ADGRF4,
ENSG00000277367, TOX2, YBX1, LOC105372132, ELAVL1, SLC22A15, LOC105372316, CAMK1D, AC007493.2, MIR1183, LOC124903037, ENSG00000278287, AC087463.3, ENSG00000251229, TUBAP14, DEFB118, ZNF771, AC106785.2, RNA5SP407, PAG1, IGLV2-18, EPB41L4A, ENSG00000258581, PGBD3P1, ZSCAN32,
ZNF892, MED24, NUDT7, TBX15, ENSG00000283627, HSPB2-C11orf52, ENSG00000253120, ENSG00000231799, ENSG00000230637, ENSG00000239207, MIR607, LINC03110, ROR1, ENSG00000243538, GPR75, ENSG00000281501, ENSG00000280432, AC104184.1, LINC02102, MYCNUT, ARMH2, AQP5, LMBR1L, NNAT, MIR5708,
ARL17A, ENSG00000276923, RNA5SP159, VEGFD, MAP3K2, AC131159.1, RNA5SP235, DDN-AS1, PJVK, CDH2-AS1, HLA-DQB2, ENSG00000268858, TUBD1, ZNF875, ENSG00000270069, NSD2, ENSG00000260341, RDH8, LINC02010, ENSG00000235390, FNBP1, CNPY1, KCTD11, ENSG00000263199, NSMCE1,
HAND1, EBNA1BP2, MMP2, MIR4463, AC246787.2, MGC12916, GRIA2, LINC01038, GIGYF2, PACRGL, HMGCL, KRT8P9, AK4, ENSG00000234091, GRIK4, ENSG00000225253, MIR3976, TRIM61, AC103987.2, SMAD1-AS1, ASIC5, GDE1, LVRN, MIR516A1, AC006435.1,
IGHVII-78-1, ENSG00000261054, MRGPRX3, LOC124904154, LINC01592, GPR143, ENSG00000259413, SEBOX, EPS8L2, AC005692.2, AC096677.2, DDOST, ENSG00000228108, CLDN24, ENSG00000236333, LINC03018, AF240627.1, ENSG00000274121, MLKL, MIR4664, FKBP6, SMG1P1, AC108467.1, ANKRD11-AS2, ENSG00000259558,
ENSG00000279628, ENSG00000283686, ENSG00000235493, KLK14, CPEB1-AS1, AC015871.4, EBAG9, PKD2L1, SMYD1, PPP3CA-DT, PLPBP, GRK5-AS1, KCND1, ENSG00000213352, ENO2, MTMR2, RFC5, PSMG3P2, PDLIM5, ENSG00000237106, STAC, ENSG00000270804, ENSG00000256028, ENSG00000259397, ENSG00000141979,
ENSG00000166530, ARFIP2, IKZF4, RN7SL418P, MIR3162, TMEM14A, UBXN1, AP000640.1, LDLRAD4-AS1, ENSG00000248926, LOC105370600, C1QTNF6, SLC27A2, ENSG00000254582, AC009054.2, MED4, NCAPG, ENSG00000267146, ENSG00000250437, FADD, ENSG00000271378, DUSP1, ENSG00000240246, SLC26A11, HHIPL1,
CSK, ZC3H13, FLVCR1, LINC02734, FNDC3B, BX324167.2, TUT1, MIR574, AC130650.1, C8orf76, TEX53, DZIP3, ENSG00000259109, ENSG00000236429, RN7SKP125, OR5D18, IGKV1D-16, MT-ND2, MIR4273, LINC01806, ISL1, AC006482.1, ARHGAP29-AS1, ENSG00000280385, AAK1,
ENSG00000281613, PRSS48, CTNNA3, ENSG00000259676, RNU7-35P, ENSG00000226856, ACAD8, PALM2AKAP2, ENSG00000227718, GYPE, MSMO1, GPHRB, RPL23AP66, OR2AJ1, TNS2, ENSG00000250455, CALCA, TXN, HOXA11, AC012442.2, RNF6, LOC105376944, HMCN2, ENSG00000259137, LINC02358,
TUBAP4, NACAP8, ENSG00000231300, RPL5P3, TRMT10C, AC011990.1, HLMR1, TRAV13-2, MIR599, AC010336.1, KLHDC10, TRIM80P, AL365361.1, ENSG00000271283, AC103853.2, LOC124906343, KRT8P31, ENSG00000132832, MASP1, SDF2L1, FAM81B, USP42, RPL7AP40, XPO5, ENSG00000275905,
SLC26A7, WNK4, ENSG00000234457, RN7SL756P, ENSG00000279962, RNU6-610P, ZNF613, LOC124900311, CKMT1B, OPN5, SMIM43, AC018809.1, ENSG00000250331, BCAS2, LINC00513, ENSG00000233033, MIR1285-2, LUZP6, LOC100508046, SPACA6, ELOVL2-AS1, ENSG00000248978, ENSG00000253997, COX17, TGDS,
ENSG00000248160, ENSG00000235534, LINC00566, MELTF-AS1, ATP12A, ENSG00000227616, ZNF324, CLN6, MIR4759, SERTAD3-AS1, QPCTL, C1QTNF7-AS1, AL645608.7, SLC25A14, MAP4K4, ENSG00000237294, NES, LRBA, RNU6-38P, EPHA7, BUB3, GAPDHP74, MIR194-1, CEP89, DSEL-AS1,
BRINP3-DT, LINC02400, PPP2CB, SNORD116-3, RNU6-14P, KCNN4, H2AC12, HISLA, KRTAP4-3, RPL21, ENSG00000259020, ENSG00000223982, AL162391.1, NOSIP, ANKRD6, HCRT, ENSG00000270808, TMEM181, LPAR3, TAF1, IFT172, AC092681.2, PANDAR, ENSG00000229211, ORMDL2,
NTAN1P1, GUCY2D, TXLNGY, ENSG00000229447, ENSG00000283138, SLC16A1, PRR36, MFAP1, LOC645967, ENSG00000239281, CIZ1, PUM2, SH3BGRL, RPS6P5, ENSG00000273407, MTCO2P18, ENSG00000228776, AC009268.2, MAPK11, LOC124900175, LMNA, ADGRE2, ENSG00000272661, ENSG00000259712, AC103858.1,
CYP24A1, LOC644456, ENSG00000257199, ADGRF3, AC084083.1, LOC124900560, ENSG00000280186, KRTAP13-2, LEMD1-AS1, HADHB, LINC00838, DRGX, ZNF618, LOC105371200, RHOBTB2-AS1, C2CD4B, AC100823.1, HSPA1A, SCRIB, PIGQ, ENSG00000225931, ENSG00000217272, AC016229.2, ENSG00000226804, NEXN-AS1,
LIN28B-AS1, LINC02831, AC026740.1, IFNB1, SNORD14C, ENSG00000264289, OR14I1, ENSG00000233055, OR51A3P, RN7SL237P, SEPHS2, RN7SL228P, KLHL11, SNORA68, KRT10-AS1, ENSG00000283549, SMAD1-AS2, ENSG00000230202, FOXO1, FKBP1C, RBFOX3, LINC02971, LOC124900347, AICDA, FOXG1,
ZNF226, ENSG00000282943, ENSG00000270437, TTLL10-AS1, MIR3150BHG, AC007952.6, ENSG00000229436, AC008507.2, AC011897.1, PDLIM7, ENSG00000281760, KCND2, AGO4, ARSG, LOC124900294, ENSG00000270612, AC105393.2, LIM2, ENSG00000273623, RPL15P18, ENSG00000232925, ARID3C, RNA5SP215, ENSG00000228328, RN7SL215P,
ENSG00000255485, MADCAM1, PCED1A, ENSG00000279991, AC087289.1, RNA5-8SP2, MYEOV, AC009133.2, PCP4L1, CCDC8, LINC00562, PPP1R17, MIR1301, AC012511.1, RNU6-1009P, LOC105374768, RN7SL239P, GSTK1, CPSF4L, RPS27AP11, AL139099.4, TPSG1, PLOD3, ENSG00000278541, RASSF1,
GUCA2A, TRIM6-TRIM34, DAAM2, ENSG00000258829, AL117350.1, TMCO4, KCNS1, ENSG00000239602, MIR762, LINC02124, LOC105374910, ENSG00000279749, ENSG00000260905, DCPH1, LOC124900174, ZSWIM9, ZNF790, AC106730.1, ENSG00000227653, ENSG00000246627, LOC124902964, TUBB8B, MIR4455, RNU6-582P, LINC01582,
MIR6747, BRIP1, LINC00922, STAT4-AS1, ENSG00000279326, AC096666.1, RPL17P19, LINC00242, SNORD32A, LINC01140, CAPN7, ENSG00000268434, UBASH3A, ID2, ENSG00000225832, ENSG00000279239, ENSG00000258658, GLRX, ENSG00000243514, GRM5, EIF3EP1, AL161421.1, AL161757.5, ZC3H4, MIR3925,
MIR1193, SMAD5-AS1, AF287957.1, ATP5PF, HS2ST1, AC027801.1, KIAA1755, ENSG00000186448, TUFMP1, ABCA3, AC073316.2, BTBD3, MANBA, PLPPR2, EXO5, NDUFA5, KIF2C, ADAMTS1, DLG3, RNU1-74P, HTRA3, ENSG00000243621, MIR548A2, AKR1E2, RMP24,
ENSG00000261429, COX5B, REL, ACTC1, POLR2I, SLFN12, AL591030.1, OR4G6P, ENSG00000226938, MIR6731, CCDC120, POC5, NDRG2, HSPB6, HIVEP2, RPL31P64, PSMD12P1, SNCA-AS1, MIR625, AC080078.1, AC087623.2, AMANZI, GTF2E1, AC093382.1, KRTAP12-2,
AC245052.1, ENSG00000279310, ENSG00000268997, ENSG00000261882, AC243960.1, LRGUK, EEF2, BTG3, ENSG00000196605, ARL5AP3, LOC124906712, TRAJ41, OR4D6, PPA2, STAT1, AC107884.2, SERPINA1, NTN1, NBPF19, ITGB1, GALNT7-DT, LUZP2, SLC28A3-AS1, TRIM60P19, ENSG00000265352,
DUX4L33, HIF1A-AS3, SLC37A1, ENSG00000228027, ENSG00000225741, RNA5SP239, ENSG00000275971, ENSG00000249485, PPP1R35, AC121764.1, ENSG00000229165, CSTBP1, ENSG00000258677, RCL1, AC091564.5, AC007283.1, SLC27A6, PTAR1, RNU6-1276P, RNU7-147P, NKAP, MIR23A, SELENOW, ENSG00000254594, AL139286.2,
RNU6-1223P, LINC00640, ENSG00000249755, RPP38, AL589765.5, LAMB1, AC011754.1, ENSG00000259022, PANK1-AS1, ENSG00000236750, RPLP2P4, ENSG00000239556, AC010542.5, LINC03011, ENSG00000231547, TFAP4, ENSG00000279721, RN7SKP67, KLC1, CROT, USP7-AS1, LOC124904880, LIAT1, DUSP3, TFAP2E,
AC026523.1, RNA5SP246, AOC3, SNX31, LOC100422225, DIS3L, L1TD1, PRX, ENSG00000267165, LINC00330, RNU6-90P, S100A6, MIR4472-1, LINC00601, TMED9, CCDC142, LINC02693, PPIL3, CMAS, HSD17B12, RNA5SP295, ENSG00000278985, SLC25A27, ZNF341-AS1, ENSG00000224851,
ENSG00000235510, ENSG00000271414, PAQR5, MIR5700, AL138689.1, LINC02902, RNU6-395P, VWC2L-IT1, SLC12A5-AS1, INO80E, MON1B, ENSG00000236168, PNLIP, RNA5SP223, ANGPTL5, OR51A8P, AC002470.1, BBS9, TRGV7, ENSG00000255838, P4HA3-AS1, SCGB2B2, CPN2, RGS11, LOC105369147,
PARP15, LOC124900414, AL049840.4, HEY2-AS1, ADGRF5P1, ENSG00000257126, ENSG00000267714, GAMT, ENSG00000257835, POLRMT, ENSG00000279204, ENSG00000212978, SLC12A9-AS1, PTEN, RNU6-273P, UCKL1, LOC105373696, RNU6-535P, OR10D3, AC006296.2, LINC01527, U62317.3, NCAM1, ENSG00000275359, PDE1A,
PCAT7, AL133342.1, TAX1BP1-AS1, TGFBR2, SWT1, CCNE1, ENSG00000251011, AC009531.1, ENSG00000250576, AC025575.2, SRPK2P1, AC132216.1, CD59, DNMT3A, LINC01535, RNU7-164P, AL161908.2, UGT2A3P7, NAT9, OR52K2, RNU6-384P, ENSG00000227666, ENSG00000270893, AC024361.1, C1R,
AIM2, ENSG00000260472, SI, TRAJ30, RNA5SP237, LOC100422189, LOC124904767, ENSG00000233482, ENSG00000218713, CFAP97D1, GABRD, SLC35E2B, ENSG00000279268, NKD2, ENSG00000255517, ENSG00000248227, LOC100419458, CYP3A43, AC115099.1, LINC01986, LONRF1, SUMO2P16, ENSG00000237352, ENSG00000215339, GXYLT1P7,
MTND4P9, SEPTIN9-DT, AC093248.1, BNIP3P10, CST9L, MIR1238, PRPF39-DT, RABL6, ENSG00000218976, GRIK5, GFER, PCNT, XKR8, ISLR, AC091493.1, TGFBI, ENSG00000232735, ENSG00000188460, ENSG00000259039, KSR1, ENSG00000227062, MED26, TCN1, ENSG00000223476, KRTAP27-1,
PTPN2, ENSG00000231310, IL19, MTCO1P56, TNP1, AL133553.1, AC099521.1, TMEM143, ENSG00000230147, PNRC1, ENSG00000248340, ENSG00000236811, ENSG00000236643, RPS15AP6, CASC17, ENSG00000239969, SPATC1L, RNU7-88P, MIR5692A2, ENSG00000201931, HES5, ENSG00000244513, ENSG00000273806, LRRC27, PTENP1,
ENSG00000278896, MEGF11, ENSG00000121388, ADA, APIP, ENSG00000231292, RC3H2, TMPRSS7, STX4, FAM242A, RNU7-102P, ENSG00000273998, ENSG00000282682, CUEDC2, ENSG00000227096, ENSG00000241102, WFDC3, FNBP4, PITPNA-AS1, DSCAM-AS1, P4HA1, SLC22A5, ITGA10, RALGAPA1P1, ENSG00000249407,
ENSG00000259864, ENSG00000227054, CIRBP-AS1, LINC02217, MAGT1, DUSP10, CHRAC1, TAS2R64P, BTBD17, RPL17P36, AC010907.2, AC112907.3, MVD, IGLV3-10, SPATA24, ATP5MF, DSC1, TUBB6P1, GMPPA, AL139130.1, PTTG2, GMPSP1, NYX, ENSG00000254635, SSTR5-AS1,
TSC2, TRPM6, RNU6-7, LNC-LBCS, ENSG00000229407, HABP2, PDIA2, TRAV21, SNORA74C-1, KRT18P55, LOC102723690, LOC124900240, ENSG00000225442, ENSG00000248727, NDUFB11P1, RAB3D, RNA5SP178, LINC00028, SLC6A7, RNU6-418P, ENSG00000283142, TRIM60P2Y, ACADS, PHYHIP, SRBD1,
AC008972.1, CYSRT1, KRT19P6, ATG12, AC004148.1, RNA5S17, TRANK1, MGME1, AC009118.1, IGHV3-32, BICRA-AS2, TFAP2D, AC062015.1, ENSG00000224632, LINC01861, ASIC3, MIR95, C19orf53, RNA5SP30, RACK1P1, MT-TQ, AOAH, ENSG00000145835, NRAS, ENSG00000252238,
SEC24C, KLHL26, MIR4486, TAX1BP1, ENSG00000257985, RNA5SP136, HOXC13-AS, ZDBF2, ATP5PFP4, LGALS13, RNU6-808P, RPP25L, SARS1, ENSG00000227141, AC245884.9, AC109597.2, TCEAL7, SNORD36C, INTS3, SLC5A2, ENSG00000227034, ENSG00000177447, SRGAP1, ENSG00000280261, GCSAM,
ENSG00000248350, AL158042.1, ENSG00000226549, WDPCP, CCNB1, ENSG00000274864, MRPL58, ENSG00000248184, RNU2-51P, HDHD5-AS1, ENSG00000249551, AL050338.1, PDIK1L, GDPD1, APOBEC4, APRG1, NDUFA5P3, ENSG00000223920, MT-TV, MRM1, SHF, MADD, AC093484.4, ENSG00000234142, SLC38A2,
IL11, ENSG00000232465, RPL36AP14, AC133634.1, MIR1298, MAP2K4, AL138885.2, MTCO2P12, RPL19P1, ENSG00000225173, AQR, AC091814.1, AC013437.1, RN7SL234P, RNA5SP333, PSMC5, SCGB2A1, CLDN25, MED28, ENSG00000263252, ENSG00000225063, LOC400026, PCGF3, CEACAM8, TMC8,
AP000944.1, CD200R1L, ERVK3-1, CASP9, DEFB104A, KRT18P37, C4orf50, SLC67A2, EZH2, ENSG00000280053, RNU6-977P, LSG1, ATP6AP1, RPL29P1, AC073257.2, LOC124900632, LMBRD1, PSMA6P3, LPCAT3, RNU5E-4P, SLC2A1-DT, OVOL1-AS1, RN7SL688P, TNFRSF10B-AS1, ENSG00000229226,
OR13A1, MMGT1, ARFGEF3, ENSG00000250238, DKK1, HMGB3P4, ENSG00000246575, ENSG00000233516, AC093157.2, RNF168, RNA5SP243, TXN2, MTMR7, TAF5LP1, ACTL7B, ENSG00000230865, AC025857.2, ENSG00000251844, RN7SL306P, MVB12B, RTN3, ENSG00000224656, INSL3, SURF6, ENSG00000256128,
RNF4, ENSG00000169075, TBC1D5, SMTNL2, AC090125.1, SEC61A2, AC084125.3, PLP2, LOC107984377, IDH1-AS1, AL139393.2, NUPR2, IL6ST, CAST, ENSG00000258230, AC137770.1, ENSG00000251569, RN7SL41P, MIR548A3, ROCK1P1, MIR6074, ENSG00000264193, GLYATL1, THADA, BX284656.1,
ENSG00000139323, OR1J1, NR0B1, MPHOSPH10P1, ENSG00000270861, AC092800.1, AC023830.2, SERPINB11, ENSG00000159216, LOC124900229, AP005057.1, RPL17P15, RN7SL851P, SRSF11, LDHB, AC098614.1, ENSG00000275069, KRTAP6-2, MIR4470, VCAN, AL645941.1, ENSG00000279992, ENSG00000236382, DIAPH3-AS1, WDSUB1,
ENSG00000274173, HENMT1, KCTD21-AS1, C1QB, RHOV, GABRA4, NRIP2, OR4A45P, OVOL1, ZNF358, GCSHP5, AC002563.1, ZNF865, ENSG00000280415, ZNF705A, MBNL3, FAF2, VPS45, AC092171.2, SYF2P2, MIR4466, RNU6-1043P, ENSG00000254758, STIMATE-MUSTN1, STK40,
AC243773.1, ENSG00000254590, AC091062.1, TUBAP7, TBX5, ENSG00000258253, CNOT6, SMIM14-DT, ENSG00000269009, SSR2, ENSG00000249860, HLA-A, LATS1, HLA-DPB2, RNA5SP39, ENSG00000238215, POLR3B, SLC5A8, SERPINA3, ENSG00000254819, CGAS, RPS27P27, SRRM2, RCOR3, LINC00244,
ZNF516-AS1, AP000317.1, ENSG00000277640, AC135012.2, SNORD114-12, GPR141, RPS27AP2, TM2D2, CAT, GPR18, LOC105374461, LINC02276, COPS7B, MYZAP, ENSG00000279106, AL031985.3, ENSG00000235361, RPP14, SNORD42A, IRS1, AC073046.1, KRTAP4-4, AL445288.1, ENSG00000201510, LINC01957,
SMOC2, HIST2H2AA3, ENSG00000225935, ENSG00000260081, ENSG00000270304, WDR35, SELENBP1, CCDC141, RPIA, AC069234.2, RNU6-820P, ZHX1-C8orf76, PPP2R2D, ENSG00000281808, ENSG00000259691, VMA22, EPC1-AS1, AC134772.1, ENSG00000200243, ENSG00000227179, PPP4R3B, RN7SKP242, ENSG00000254522, DHFR2, RAP1GAP,
AC099786.1, EIF1AD, ENSG00000228506, ENSG00000266973, GNRH1, FRG1HP, GDF2, ARL8B, FLOT2, TCERG1P2, LOC286083, RPL9P30, DEFB130C, ZBED5, LOC100422453, AC015802.4, ECRG4, TREM2, ENSG00000213036, ENSG00000259300, UBA3, KRT2, PLAC1, AURKAIP1, HIPK1-AS1,
ENSG00000231086, ENSG00000250049, AC011131.1, RPS10P20, RNU6-835P, ENSG00000250863, LOC124900228, AC027601.3, TRDD3, TMSB4Y, ENSG00000277611, SMPDL3B, ENSG00000264813, ENSG00000249593, ENSG00000279603, AC090753.1, RNU6-160P, FMNL1-AS1, AC016700.3, TRHDE, RNU4-11P, FKBP7, OR10S1, HSPB3, SLC7A5P1

Factor: AR (androgen receptor)
